Organism: Homo sapiens
Source: KEA3, NetworKIN library
Content: substrates predicted by NetworKIN

Predicted substrates (21):
AKT1 AKT2 BRCA1 BTK EEF2K EIF3A EIF4B EIF4EBP1 IRS1 LYN MTOR PDK1 PDPK1 PRKCE RPS6 RPS6KB2 RPTOR SRC SYK TSC2 UBASH3B

Kinase: p70S6Kb (ribosomal protein S6 kinase B2)
